focal dystonia
Rattus norvegicus, Alliance of Genome Resources disease annotations

A dystonia that is localized to a specific part of the body.

Identifier: DOID:0050836
Synonyms: focal dystonias; focal dystonia, task-specific; FTSD; Musician's Dystonia; occupational cramp; occupational dystonia
Parent terms: is a dystonia
Child terms with annotated genes: cervical dystonia (2); dystonia 24 (1); X-linked dystonia-parkinsonism (1); blepharospasm (2)
Evidence codes: IEA electronic annotation

Associated genes (1):
- Tor1a (torsin family 1, member A): implicated via orthology, IEA based on Tor1a (Mmu)

Further genes annotated to more specific terms (6):
RT1-Bb, RT1-B, Drd5, Ano3, Fbxo7, Taf1
